Organism: Homo sapiens
Source: Harmonizome dataset COSMIC Cell Line Gene CNV Profiles
Set type: cell line
Association: gene-cell line associations by copy number variation of gene across cell lines
Measurement: copy number variation by microarray

High copy number (15):
NUDT19 SPRY3 VAMP7 OR4Q3 OR4M1 OR4N2 OR4K2 OR4K1 OR4K5 CDH9 IGHG1 IGHE IGHD ADAM6 FAM30A

Low copy number (9):
LRCH2, FBXO36, PID1, SLC16A14, DNER, TRIP12, TP53, OR52N5, OR52N1

Gene set: MPP-89
disease: mesothelioma (Cell Line Ontology, CLO_0007858)
